GO term: netrin receptor activity
Species: Danio rerio
Database: Gene Ontology annotations
Description: Combining with a netrin signal and transmitting the signal from one side of the membrane to the other to initiate a change in cell activity.
Identifier: GO:0005042
Parent terms: is a transmembrane signaling receptor activity
Child terms with annotated genes: netrin receptor activity involved in chemoattraction (1)
Aspect: molecular function
Evidence codes: IBA biological aspect of ancestor; IEA electronic annotation

Genes annotated directly (4):
- unc5a (unc-5 netrin receptor A): enables, IEA; IBA
- unc5ca (unc-5 netrin receptor Ca): enables, IEA
- unc5da (unc-5 netrin receptor Da): enables, IEA; IBA
- unc5db (unc-5 netrin receptor Db): enables, IEA

Further genes annotated to more specific terms (1):
- dcc (DCC netrin 1 receptor)
